Gene list: head involution (GO:0008258)
Organism: Drosophila melanogaster
Source: FlyEnrichr library GO Biological Process 2018
Set type: genes annotated to a Gene Ontology biological process

Genes (38):
- barr (barren)
- Btk (Bruton tyrosine kinase)
- chrb (charybde)
- cv-c (crossveinless c)
- dib (disembodied)
- Dronc (Death regulator Nedd2-like caspase)
- ecd (ecdysoneless)
- EcR (Ecdysone receptor)
- emc (extra macrochaetae)
- ena (enabled)
- Hakai (hakai)
- hid (head involution defective)
- Mcr (Macroglobulin complement-related)
- Mtl (Mig-2-like)
- peb (pebbled)
- POSH (Plenty of SH3s)
- pum (pumilio)
- put (punt)
- pyd (polychaetoid)
- Rab30 (Rab30)
- Rac1 (Rac1)
- Rac2 (Rac2)
- rib (ribbon)
- sad (shadow)
- scyl (scylla)
- Sec61alpha (Sec61 alpha subunit)
- shd (shade)
- shg (shotgun)
- spo (spook)
- srp (serpent)
- stck (steamer duck)
- thr (three rows)
- tsh (teashirt)
- tup (tailup)
- ush (u-shaped)
- wal (walrus)
- yrt (yurt)
- zip (zipper)
